GO term: cortical microtubule plus-end
Species: Arabidopsis thaliana
Database: Gene Ontology annotations
Description: The plus-end of a cortical microtubule.
Identifier: GO:1903754
Synonyms: cortical microtubule plus end
Parent terms: is a cytoplasmic microtubule plus-end; part of cortical microtubule
Aspect: cellular component
Evidence codes: IDA direct assay

Genes annotated directly (2):
- AT1G21810 (filament-like protein (DUF869)): colocalizes with, IDA PMID:25541219
- AT3G05270 (filament-like protein (DUF869)): colocalizes with, IDA PMID:25541219
